Structure: branchial muscle
Species: Danio rerio
Database: Alliance of Genome Resources curated wild-type expression
Description: Muscle that is part of pharyngeal arches 3-7 which are also known as the branchial arches.
Identifier: ZFA:0000172
Synonyms: branchial muscles
Parent terms: is a anatomical entity; is a head muscle; part of pharyngeal musculature; part of pharyngeal arch 3-7
Child terms with annotated genes: caudal oblique (1); esophageal sphincter (1); ventral transverse (9)
Aspect: zebrafish anatomy

Genes expressed here (3):
- sgcd (sarcoglycan, delta (dystrophin-associated glycoprotein)): (Larval:Protruding-mouth, RNA in situ) PMID:16650823; (Larval:Day 5, RNA in situ) PMID:16650823; 1 more
- apobec2a (apolipoprotein B mRNA editing enzyme catalytic subunit 2a): (Hatching:Long-pec, RNA in situ) PMID:20440001
- tnnc1b (troponin C type 1b (slow)): (Larval:Day 4, RNA in situ) PMID:19842183

Further genes annotated to more specific terms (10):
- unc45b (unc-45 myosin chaperone B)
- actn3a (actinin alpha 3a)
- six1b (SIX homeobox 1b)
- myod1 (myogenic differentiation 1)
- actn3b (actinin alpha 3b)
- mylpfa (myosin light chain, phosphorylatable, fast skeletal muscle a)
- myog (myogenin)
- popdc2 (popeye domain cAMP effector 2)
- smyhc2 (slow myosin heavy chain 2)
- myf5 (myogenic factor 5)
